# negative regulation of actin filament polymerization

Organism: Homo sapiens
Source: Harmonizome dataset GO Biological Process Annotations 2015
Set type: biological process

Any process that stops, prevents, or reduces the frequency, rate or extent of actin polymerization. (Gene Ontology, GO_0030837)

Genes (43):
TMSB4X, TWF1, TRIOBP, SPTBN4, TMOD4, SLIT2, ARFGEF1, CAPZA2, SPTB, TMOD3, TWF2, ADD2, SCIN, LMOD1, CAPG, EPS8, LMOD2, SPTBN1, CAPZB, PFN2, SPTBN2, PRKCD, AVIL, FHOD3, LMOD3,
TMOD1, SPTBN5, SPTAN1, CAPZA3, TMSB10, PFN1, SPTA1, TMSB4Y, CAPZA1, TMOD2, MYADM, VIL1, DMTN, ADD1, KANK1, RDX, VILL, GSN

Link: http://amigo.geneontology.org/amigo/term/GO:0030837
